# Pyridoxine deficiency

Organism: Homo sapiens
Source: Enrichr library Rare Diseases AutoRIF Gene Lists
Set type: genes associated with a disease
Resource: https://amp.pharm.mssm.edu/geneshot/

Genes (193):
ADRA2A, POMC, LTBP1, EPO, SOCS1, NAV1, OAT, CTNS, TBX21, SERPINA3, NAT2, GLS, BHMT, MAT1A, EBP, PDX1, SP2, GAD2, ABCB7, ALAS2, CARS1, ALPL, APLN, CAD, CD28,
NOS2, SACS, IL6, SCN8A, CASP8, GPI, AASS, TARS1, DDC, CIC, CAST, CASP3, GAL, TRH, GAMT, SHMT1, LOXL1, FGF2, PAPPA, PTGS2, PIGV, CRP, NIN, CBS, MAG,
GRHPR, HAMP, AGXT, MOCS2, BAX, G6PD, SLC9A2, STXBP1, FADS2, C5, F5, REL, APCS, CYP2E1, DAO, CPD, AAAS, OTC, TPH1, IL4, KCNT1, CBLC, BOK, POLG, PAM,
AGT, LPO, RBP4, FAS, TTPA, HPRT1, PNP, HNF1A, PDXP, GLA, IDE, CD19, SERPINE1, ALB, NF1, CST3, BRCA2, GPT, DDT, NAGA, MTRR, F2, CORT, SCD, BOLL,
GAD1, PDXK, ALDH7A1, MAL, ABO, SLC9A6, APOE, BRCA1, NFKBIA, IL10, GLUL, POLE, HBA1, AGA, FOLR1, RHO, POLI, SHMT2, GDA, BACE1, HP, PLPBP, TNF, SCN2A, PNPO,
CASP7, REN, ASL, CBL, GAN, ALDH5A1, TEC, HPD, TAT, EYS, PTH, KY, JPT1, NFE2L2, APP, GLRX5, GCDH, KCNQ2, HOGA1, ERG, CTH, MALL, UBC, HMOX1, APRT,
STRADA, APOB, MAK, ALDH4A1, PRKN, TNR, HLF, TG, AIP, GSTP1, PCDH19, DSP, COIL, RAN, HEBP1, BCR, PML, PON1, MVP, OMD, CD4, SPN, PEMT, ASNS, MARCO,
MAF, GDF11, PIP, PALM, MTHFR, DCC, CYP1A1, ACE, CHRNA4, EIF4E, LAT, VIT, SCN1A, MARS1, MTR, PRL, SUOX, CA2
